cellular response to lipoteichoic acid (GO:0071223)
Mus musculus, miEAA, GO Annotations indirect mature

microRNAs (44):
mmu-miR-465a-5p, mmu-miR-465c-5p, mmu-miR-466f-3p, mmu-miR-425-5p, mmu-let-7e-5p, mmu-miR-124-3p, mmu-miR-877-5p, mmu-miR-291b-3p, mmu-miR-1896, mmu-miR-466p-3p, mmu-miR-182-5p, mmu-miR-466i-5p, mmu-miR-129-5p, mmu-miR-26a-5p, mmu-miR-1b-5p, mmu-miR-129-2-3p, mmu-miR-466m-3p, mmu-miR-20a-5p, mmu-miR-3064-5p, mmu-miR-141-3p, mmu-miR-324-3p, mmu-miR-201-5p, mmu-miR-27a-3p, mmu-miR-29a-3p, mmu-miR-466d-5p,
mmu-miR-200b-3p, mmu-miR-466l-5p, mmu-miR-466o-3p, mmu-miR-129-1-3p, mmu-miR-3097-5p, mmu-miR-433-3p, mmu-miR-466c-3p, mmu-miR-3085-3p, mmu-miR-34a-5p, mmu-miR-466b-3p, mmu-miR-9-5p, mmu-miR-203-3p, mmu-miR-466k, mmu-miR-200c-3p, mmu-miR-106b-5p, mmu-miR-342-3p, mmu-miR-465b-5p, mmu-miR-150-5p, mmu-miR-17-5p
